Micaelamys namaquensis: curated Gene Ontology annotations
Source: UniProt-GOA
Evidence codes: ISS sequence or structural similarity

mitochondrial inner membrane (cellular component, GO:0005743)
- MT-CO2 (Cytochrome c oxidase subunit 2): located in, ISS

respiratory chain complex IV (cellular component, GO:0045277)
- MT-CO2: part of, ISS

cytochrome-c oxidase activity (molecular function, GO:0004129)
- MT-CO2: enables, ISS; contributes to, ISS
